# Delirium

Organism: Homo sapiens
Source: Harmonizome dataset CTD Gene-Disease Associations
Set type: disease
Association: gene-disease associations by manual literature curation
Measurement: association by literature curation

Genes (549):
SLC22A2, CYP3A4, CASP3, CYP2D6, FOS, TNF, KCNH2, CAT, PRL, ABCB1, MAPK1, BDNF, IL6, MAPK3, SLC22A1, BAX, DRD2, BCL2, CYP1A2, JUN, CYP2C19, CYP2C9, HTR2C, EGR1, IFNG,
PENK, RELA, IL1B, VEGFA, CRH, GABRA1, CCL2, GABRG2, HTR1A, NOS2, PTGS2, INHBE, SOD1, FABP1, NFKB1, CES2, DRD1, POMC, REN, ARC, AKT1, NUPR1, CASP8, CASP7, SLC22A3,
AVP, NR3C1, SOD2, DEPP1, OPRM1, CASP9, MAPK8, IL10, HRH1, CXCL8, TAC1, SLC2A3, TAGLN, CREB1, CYP2C8, TP53, NPY, GSTP1, GSK3B, FNDC4, SLC6A4, GAD1, AGT, HTR2A, PARP1,
HMOX1, IL1A, BCL2L1, GDPD3, ASNS, TRH, MPO, NR1I2, CYP2B6, EGR2, NR0B2, NFKBIA, APP, GABRA4, HMGCS1, MAOB, TH, ACHE, INS, LSS, ICAM1, CYP3A5, DDIT3, NPPA, CYP1A1,
CAMK2A, MAOA, SLC22A5, CALCA, IL2, SERPINA3, ABCC2, WIPI1, TGFB1, CYP2E1, CTNNB1, GNAI2, GRIN2A, GRIN2B, DBH, GFAP, IL4, FAS, PDYN, UGT1A1, DUSP1, S100A9, CCND1, CDKN1A, OPRK1,
JUNB, CXCL1, SCD, GABRB2, GAL, MYC, FGF2, ABCB11, MAPK14, ASAH1, FOSB, POR, HPN, GRIK2, NGF, CDK5, MMP9, EGFR, NR1I3, ABCC3, ALB, DRD3, BCHE, SREBF1, CDKN1B,
GRIA1, MAP2, AP1S1, ABCG2, SLC22A7, VCAM1, CNR1, ADORA1, SLC22A4, HOMER1, GAP43, HSPA8, ST13, BNIP3, RGS2, GRIN1, SULT1A1, SLC17A7, GJA1, ADRB1, ARNT, NTRK2, SLC17A6, PPP3CA, EDN1,
XIAP, SLC6A3, GOT2, PHYH, ALDH1A1, NOS1, CAMK4, UGT1A9, CCL5, GAD2, HSPA1A, LHB, CTSL, NOS3, PLCG1, GRIA2, FSHB, CXCL2, GCLC, GABRB1, IL12A, NR1D1, STAT3, S100B, UGT1A6,
G6PD, GABRB3, GLUL, CLU, CYP2A6, PRKCB, EPO, IGF1, EGR3, ADORA2A, CREM, ABCC4, STAR, ABCC1, OPRD1, NR4A1, PER1, GRIK5, UGT1A8, MSMO1, CYCS, UGT2B17, RAMP2, PPARG, PPP1R15A,
PRKACB, LDLR, LEP, MBP, HIF1A, GSTT1, GNAS, GRM1, HRH2, SLC22A6, BIRC5, CHRNB2, CTSB, NR2F1, LOX, CYP1B1, GADD45A, PPP1R1B, IL12B, HTR3A, GABRD, CX3CL1, CTSD, CHRNA4, AIFM1,
GRIA3, RELN, RB1, SREBF2, ATP1A1, UGT1A3, DUSP6, TRHR, ADCY8, HPCA, VGF, PPP3R1, MAP2K2, BCL2L11, TNFSF10, TXN, GH1, PCNA, PLCD4, FOXO1, HSPD1, UGT1A4, CXCL10, COMT, DCAF8,
PRKCG, SYP, GPX3, TNFRSF1A, HCN4, KCNA1, LBP, SRC, EIF2S1, EIF2AK3, ME1, BAK1, EIF4EBP1, CHRM1, CHAT, HTR1B, HIGD1A, FMO1, RGS4, OXT, HMGCR, HDC, KCNN2, F3, TTR,
CES1, ENO1, SLC19A1, NCAN, BAD, PVALB, GABRA2, PLCB1, NGFR, PDE10A, PDK4, HSPA5, DRD4, JUND, FOSL2, MCL1, MAP1B, CEBPB, GPX1, CDK1, GABBR1, PER2, GSTM1, TNFRSF10B, PLA2G4A,
ODC1, PRKCE, CALB1, SLC75A1, PRKCD, CA2, KCNJ3, CPN1, NRN1, NR3C2, SERPINB1, CDK4, CPPED1, SERPINE1, FASN, CSNK2A1, GSR, RAC1, UNG, HPS1, NFE2L2, ADRB2, HSF1, TIMP1, CCNE1,
CFLAR, REM2, IRS1, TEX261, BID, TSHB, UBA52, SC5D, ACOX1, GSTM2, PROSER3, CCL3, SERPINI1, NRAP, PCSK1N, ADIPOR2, EDNRB, DPYSL3, LPIN1, GPR88, MAP2K1, NFE2L1, SLC13A2, ADCY7, RAPGEF4,
KCNA4, SGK1, SNCA, CRYAB, ITGA5, INSR, CBR1, PCK1, MMP13, GAPDH, NREP, INHBA, GRM3, POLR2F, STRIP2, MEF2A, ATRX, COL1A1, CASP4, TLR4, SELL, CASP12, SLC22A8, NR4A2, GSK3A,
PGD, CPSF6, CHEK1, VIM, CALM2, OTC, ACSL6, MMP2, SDC4, GPAM, INHA, SQLE, TFRC, LIPC, CACNA1C, IGF1R, NRXN3, TIMP2, DPYSL2, UCP1, NTF3, RXRG, BDKRB2, PPARGC1A, CHRM4,
DNAJC5, RAD17, AKT2, CCK, HSP90AA1, PRKACA, GABRA6, KCND3, ALDH2, CALR, ROCK2, CSRP3, UGT1A7, PTK2B, GNAQ, SLC32A1, RGS8, TTLL11, DNAJC8, CASP6, HSPB1, S100A8, PKLR, PTK2, SYT9,
ARRB2, CCKBR, TMEM125, PLEKHG1, CAMK2D, GTF2H5, DLG4, BCL6B, HSD17B4, JAK1, TGFA, CYP17A1, RET, ATP5F1B, ACACA, NPTX2, PTGS1, ACO2, NPPB, SOWAHA, EGF, GRM5, KCNB1, CCNA2, VLDLR,
UGT2B7, TNC, NQO1, KRT8, INSIG2, GEM, BACE1, GNAI1, TNFSF9, CCND3, IGFBP2, SLC6A6, PPARA, GNAI3, EPHX1, FADS2, FMO3, ITGA2, PDE4B, NEFH, HNF4A, MKI67, KCNJ6, KLF4, HMGB2,
BHLHE40, AKR7A3, FAM107A, MAP2K3, NUCLEOLIN, EFNA2, COL11A1, S1PR1, B3GALNT2, HSPB9, CCNB1, FN1, ATF3, IL2RA, APOA4, PNPLA2, CCN2, ALDOA, ATF2, GNB2, CD36, TUT4, PKNOX2, AFMID, SHOX2,
ITPR1, CYP11A1, DNAJB9, SLC47A1, HTR6, PF4, PGAM1, NTSR1, ATP6V1B2, IL18, PLAT, HPGD, FZD5, H1-10, APOE, ACADM, FER, EARS2, CCND2, CMTM5, CACNA1D, OAF, TIMM10B, KCND2

Link: http://ctdbase.org/detail.go?type=disease&acc=MESH:D003693
